Gene set: negative regulation of neurogenesis
Species: Danio rerio
Database: FishEnrichr library Phenotype GeneRIF Predicted zscore
Set type: genes predicted for the term from their co-expression with genes already linked to it

Genes (98):
- fzd7a (frizzled class receptor 7a)
- boc (BOC cell adhesion associated, oncogene regulated)
- pcdh18b (protocadherin 18b)
- smo (smoothened, frizzled class receptor)
- cemip2 (cell migration inducing hyaluronidase 2)
- col18a1a (collagen type XVIII alpha 1 chain a)
- dla (deltaA)
- fgfr2 (fibroblast growth factor receptor 2)
- arf1 (ARF GTPase 1)
- cyp26c1 (cytochrome P450 family 26 subfamily C member 1)
- serpinh1b (serpin peptidase inhibitor, clade H (heat shock protein 47), member 1b)
- cldn5a (claudin 5a)
- dlx2a (distal-less homeobox 2a)
- wnt5b (wingless-type MMTV integration site family, member 5b)
- fzd2 (frizzled class receptor 2)
- cdon (cell adhesion associated, oncogene regulated)
- meis1b (Meis homeobox 1 b)
- pard6gb (par-6 family cell polarity regulator gamma b)
- ptch2 (patched 2)
- her2 (hairy-related 2)
- zeb2a (zinc finger E-box binding homeobox 2a)
- tfap2a (transcription factor AP-2 alpha)
- dlx5a (distal-less homeobox 5a)
- hes1 (hes family bHLH transcription factor 1)
- ccndx (cyclin Dx)
- sec31a (SEC31 homolog A, COPII coat complex component)
- zeb1b (zinc finger E-box binding homeobox 1b)
- prdm12b (PR domain containing 12b)
- net1 (neuroepithelial cell transforming 1)
- meox1 (mesenchyme homeobox 1)
- hoxd4a (homeobox D4a)
- tbx2b (T-box transcription factor 2b)
- ascl1a (achaete-scute family bHLH transcription factor 1a)
- dlx3b (distal-less homeobox 3b)
- olig4 (oligodendrocyte transcription factor 4)
- mdka (midkine a)
- sox2 (SRY-box transcription factor 2)
- jam3b (junctional adhesion molecule 3b)
- nog1 (noggin 1)
- pou3f2b (POU class 3 homeobox 2b)
- neurog1 (neurogenin 1)
- itga8 (integrin subunit alpha 8)
- col4a6 (collagen, type IV, alpha 6)
- rpl36 (ribosomal protein L36)
- epha4a (eph receptor A4a)
- nrarpa (NOTCH regulated ankyrin repeat protein a)
- klf6a (KLF transcription factor 6a)
- ackr3b (atypical chemokine receptor 3b)
- nr2f1a (nuclear receptor subfamily 2, group F, member 1a)
- ajuba (ajuba LIM protein)
- gli1 (GLI family zinc finger 1)
- gar1 (GAR1 ribonucleoprotein)
- isl2a (ISL LIM homeobox 2a)
- gli2a (GLI family zinc finger 2a)
- wls (Wnt ligand secretion mediator)
- sox5 (SRY-box transcription factor 5)
- meis3 (myeloid ecotropic viral integration site 3)
- znf503 (zinc finger protein 503)
- gli2b (GLI family zinc finger 2b)
- rpl22 (ribosomal protein L22)
- hapln1a (hyaluronan and proteoglycan link protein 1a)
- lmx1ba (LIM homeobox transcription factor 1, beta a)
- pitx3 (paired-like homeodomain 3)
- notch3 (notch receptor 3)
- dbx1b (developing brain homeobox 1b)
- pdgfra (platelet-derived growth factor receptor, alpha polypeptide)
- sp9 (sp9 transcription factor)
- smad1 (SMAD family member 1)
- six3b (SIX homeobox 3b)
- lfng (LFNG O-fucosylpeptide 3-beta-N-acetylglucosaminyltransferase)
- nr2e1 (nuclear receptor subfamily 2, group E, member 1)
- sox11a (SRY-box transcription factor 11a)
- plod1a (procollagen-lysine, 2-oxoglutarate 5-dioxygenase 1a)
- her12 (hairy-related 12)
- nkx6-2 (NK6 homeobox 2)
- selenoh (selenoprotein H)
- hey1 (hes related family bHLH transcription factor with YRPW motif 1)
- foxc1a (forkhead box C1a)
- hmcn2 (hemicentin 2)
- greb1 (growth regulating estrogen receptor binding 1)
- cdh2 (cadherin 2, type 1, N-cadherin (neuronal))
- ewsr1a (EWS RNA binding protein 1a)
- gbx2 (gastrulation brain homeobox 2)
- frem1b (Fras1 related extracellular matrix 1b)
- prdm1a (PR domain containing 1a, with ZNF domain)
- cxcl12b (C-X-C motif chemokine ligand 12b)
- rps19 (ribosomal protein S19)
- ptmab (prothymosin alpha b)
- dld (deltaD)
- ascl1b (achaete-scute family bHLH transcription factor 1b)
- yap1 (Yes1 associated transcriptional regulator)
- igf2bp1 (insulin like growth factor 2 mRNA binding protein 1)
- rax (retina and anterior neural fold homeobox)
- naca (nascent polypeptide associated complex subunit alpha)
- cdkn1ca (cyclin dependent kinase inhibitor 1Ca)
- zbtb16a (zinc finger and BTB domain containing 16a)
- nkx6-1 (NK6 homeobox 1)
- fezf2 (FEZ family zinc finger 2)
